Organism: Homo sapiens
Source: Enrichr library BioPlex 2017
Set type: proteins that physically interact with the named protein or belong to its complex
Resource: http://bioplex.hms.harvard.edu/

Genes (64):
ABCB8, ABCD1, ACSL4, ADCK1, APOOL, ARF5, ATL2, ATP12A, ATP9A, BDH1, BTAF1, C19orf25, C4A, CDYL, CHPT1, DNAAF5, DNAJC19, HACD1, HIP1R, IDH2, INTS2, IPO11, JAK1, KNTC1, MCU,
METTL15, MT-CO1, MTX1, MTX3, NR2F2, OMA1, OPA3, PDS5A, PDS5B, PDXDC1, PXMP2, RAB39B, RAB3A, RAB3B, RDH13, RHEB, RIF1, RNASEL, RSPRY1, RTL8C, SFXN3, SFXN5, SGPP1, SLC25A24, SLC25A25,
SLC25A28, SLC25A46, SLC26A6, SLC35B2, SLC35G2, SPPL3, STARD3, TAMM41, TMEM164, TMUB2, TUBA4A, TVP23C, UBXN8, XPR1

Gene set: SLC15A1
